Phenotype: enlarged neurocranium
Species: Mus musculus
Database: Mouse Genome Informatics, Mammalian Phenotype annotations of single-gene genotypes
Description: increased size of the bones of the skull enclosing the brain
Identifier: MP:0030316
Synonyms: enlarged calvaria; enlarged calvarium; enlarged cranial vault; increased neurocranium size; large calvaria; large calvarium
Parent terms: is a abnormal neurocranium morphology

Genes whose perturbation gives this phenotype (6):
- Amer1 (APC membrane recruitment 1): Amer1<tm1.2Nbar>/Y PMID:21571217
- B3glct (beta-3-glucosyltransferase): B3glct<tm1b(KOMP)Wtsi>/B3glct<tm1b(KOMP)Wtsi> PMID:31600785; B3glct<tm1.2Nari>/B3glct<tm1.2Nari> PMID:31600785
- Cfap206 (cilia and flagella associated protein 206): Cfap206<tm1.2Gos>/Cfap206<tm1.2Gos> PMID:32376681
- E2f5 (E2F transcription factor 5): E2f5<tm1Dli>/E2f5<tm1Dli> PMID:9553039
- Ids (iduronate 2-sulfatase): Ids<tm1Muen>/Y PMID:17876721
- Spef2 (sperm flagellar 2): Spef2<bgh>/Spef2<bgh> PMID:21715716
